mycosis
Homo sapiens, Harmonizome dataset GeneRIF Biological Term Annotations

Set type: biological term
Association: gene-biological term associations from literature-supported statements describing functions of genes
Measurement: association by literature curation

Genes (46):
BCL11B, MMP9, DEFB4A, HIF1A, MS4A1, PDCD1, SOD2, MLH1, RHOF, CCR10, CCL27, HLA-DPB1, FABP5, CDO1, FAS, ALK, CTLA4, PTEN, DEFB103B, DIABLO, ICAM3, CXCR3, TLR9, DEFB1, MIR223,
NAV3, TLR4, NCR1, NOTCH1, TLR2, CLU, S100A8, IL23A, KIR3DL2, S100A7, STAT3, MIR155, TNFRSF8, CDKN2A, FOXP3, SELPLG, CDKN2B, TRG, BCL7A, CCR7, DNM3
